ATP1A1
Homo sapiens, Harmonizome dataset Pathway Commons Protein-Protein Interactions

ATPase, Na+/K+ transporting, alpha 1 polypeptide. The protein encoded by this gene belongs to the family of P-type cation transport ATPases, and to the subfamily of Na+/K+ -ATPases. Na+/K+ -ATPase is an integral membrane protein responsible for establishing and maintaining the electrochemical gradients of Na and K ions across the plasma membrane. These gradients are essential for osmoregulation, for sodium-coupled transport of a variety of organic and inorganic molecules, and for electrical excitability of nerve and muscle. This enzyme is composed of two subunits, a large catalytic subunit (alpha) and a smaller glycoprotein subunit (beta). The catalytic subunit of Na+/K+ -ATPase is encoded by multiple genes. This gene encodes an alpha 1 subunit. Multiple transcript variants encoding different isoforms have been found for this gene. [provided by RefSeq, May 2009] (NCBI Entrez Gene Database, 476)

Link: http://www.ncbi.nlm.nih.gov/gene/476
Set type: interacting protein
Association: protein-protein associations from low-throughput or high-throughput protein-protein interaction data
Measurement: association by data aggregation

Genes (1579):
A2M, AARS1, AASS, ABCB7, ABCD1, ABHD12, ACADS, ACADVL, ACBD5, ACLY, ACOT8, ACP1, ACSL1, ACSL3, ACSL4, ACSL5, ACTA2, ACTB, ACTBL2, ACTG1, ACTG2, ACTL6A, ACTN1, ACTN2, ACTN3,
ACTN4, ADAP1, ADD1, ADD3, ADGRF5, ADK, ADRB2, ADRM1, AFG3L2, AGK, AGO1, AGO2, AGO3, AGPAT5, AGPS, AGR2, AHCTF1, AHCY, AHNAK, AHSG, AIFM1, AIMP1, AIP, AKAP8, AKAP8L,
AKT1, ALAD, ALB, ALCAM, ALDH18A1, ALDH1B1, ALDH1L2, ALDH2, ALDH3A2, ALDOA, ALG1, ALPI, ALYREF, AMPD1, ANGPT2, ANKAR, ANXA1, ANXA2, ANXA3, ANXA5, AP1B1, AP1G1, AP2A2, AP2B1, AP3B1,
AP3S1, APEH, APMAP, APOBEC3B, ARAF, ARCN1, ARF1, ARF3, ARF4, ARF5, ARF6, ARFGEF1, ARFGEF2, ARHGAP1, ARHGAP4, ARHGAP8, ARHGEF10L, ARHGEF2, ARHGEF7, ARL1, ARL8A, ARL8B, ASPH, ASS1, ATAD1,
ATAD3A, ATAD3B, ATAD3C, ATF2, ATG3, ATG4A, ATG4B, ATG7, ATL3, ATP1A2, ATP1A3, ATP1A4, ATP1B1, ATP1B3, ATP2A1, ATP2A2, ATP2A3, ATP2B1, ATP2B2, ATP2B3, ATP2B4, ATP4A, ATP5F1A, ATP5F1B, ATP5F1C,
ATP5F1D, ATP5MF, ATP5MG, ATP5MK, ATP5PB, ATP5PD, ATP5PF, ATP5PO, ATP6V1A, ATP6V1B2, ATP6V1G2, ATP6V1H, ATR, ATXN10, ATXN2L, AUP1, AURKB, B3GAT3, B3GNT1, BABAM2, BAG2, BAG4, BAG6, BASP1, BAX,
BCAP31, BCR, BEND5, BOLA2, BPNT1, BSG, BUB3, BZW1, BZW2, C18orf32, C1QBP, C3, CAB39, CAD, CALB1, CALCOCO2, CALM1, CALR, CALU, CAMK2D, CAMK2G, CAND1, CANX, CAP1, CAPN2,
CAPRIN1, CAPZA1, CAPZB, CARD9, CARS1, CAT, CAV1, CAV2, CCDC124, CCDC47, CCDC85C, CCDC9, CCN1, CCNC, CCT2, CCT3, CCT4, CCT5, CCT6A, CCT7, CCT8, CD44, CD63, CD9, CDC37,
CDC42, CDC42EP1, CDCP1, CDH1, CDIPT, CDK1, CDK12, CDK19, CDK2, CDK20, CDK9, CDKN2A, CEBPZ, CEP290, CEPT1, CERS1, CFL1, CHCHD3, CHCHD6, CHD4, CHI3L1, CHMP2A, CHMP4B, CHP1, CHTF18,
CHTOP, CIP2A, CIZ1, CKAP4, CKB, CKM, CKMT1A, CLASP1, CLCC1, CLGN, CLIC1, CLINT1, CLN3, CLN6, CLPB, CLPP, CLPTM1, CLPX, CLTA, CLTC, CLTCL1, CNN2, CNOT10, CNOT11, CNOT3,
CNOT9, CNTNAP2, COBLL1, COLGALT1, COMT, COPA, COPB1, COPB2, COPE, COPG1, COPG2, CORO7, COX17, COX4I1, COX5A, COX6C, COXFA4, CPLX1, CPSF6, CPT1A, CPT2, CRISPLD2, CS, CSDE1, CSE1L,
CSNK2A1, CSNK2A2, CST4, CSTA, CSTB, CSTF1, CSTF3, CTNNA1, CTNNB1, CTNND1, CTPS1, CTPS2, CTSB, CTTN, CUL3, CUL4A, CUL4B, CYB5B, CYB5R3, CYC1, CYCS, CYFIP1, CYFIP2, CYP2C8, CYP51A1,
CYRIA, CYRIB, CYTH1, CYTH2, CYTH3, DAD1, DAP3, DARS1, DAZAP1, DCD, DCTN2, DDAH1, DDB1, DDOST, DDX1, DDX17, DDX20, DDX21, DDX39B, DDX3X, DDX41, DDX5, DDX52, DDX6, DENND3,
DES, DGAT2L7P, DHCR24, DHCR7, DHRS7, DHRS7B, DHX15, DHX33, DHX8, DHX9, DIAPH1, DICER1, DIMT1, DLAT, DLD, DLST, DNAJA1, DNAJA2, DNAJA3, DNAJA4, DNAJB1, DNAJB11, DNAJB12, DNAJB2, DNAJB6,
DNAJB8, DNAJC10, DNAJC11, DNAJC7, DNAJC9, DNM1, DNM1L, DNM2, DNM3, DOCK7, DOCK8, DPM1, DPYSL2, DRC4, DRG1, DSG1, DSP, DSTN, DTD1, DTYMK, DUSP23, DYNC1H1, DYNC1I2, DYNC1LI1, DYNC1LI2,
DYNLL1, DYRK4, E2F3, ECH1, ECPAS, EEF1A1, EEF1A1P5, EEF1A2, EEF1B2, EEF1D, EEF1G, EEF2, EFTUD2, EGFR, EHD1, EHD4, EIF2B4, EIF2S1, EIF3B, EIF3D, EIF3E, EIF3F, EIF3H, EIF3I, EIF3M,
EIF4A1, EIF4A2, EIF4ENIF1, EIF4G1, EIF4G3, EIF5A, EIF5A2, ELAVL1, ELMO2, ELOB, ELOC, ELP1, EMD, ENO1, ENO2, ENO3, ENOX2, EP400, EPB41L1, EPB41L2, EPCAM, EPHX1, EPRS1, ERAP1, ERBB2,
ERC1, ERC2, ERCC3, ERGIC3, ERH, ERLIN1, ERLIN2, ERO1A, ERP29, ERP44, ERRFI1, ESYT1, ESYT2, ETFA, ETHE1, EWSR1, EXOC1, EXOC4, EXOC5, EXOSC2, EZH2, EZR, F8, FAF2, FAM162A,
FAM186B, FANCD2, FANCI, FAR1, FAR2, FASN, FASTKD5, FBL, FBXO2, FBXO25, FBXO6, FBXW7, FBXW8, FCHO2, FDFT1, FH, FKBP8, FLG2, FLNA, FLNB, FLNC, FNTA, FOXK1, FOXK2, FSCN1,
FUBP1, FUS, FXYD1, FXYD2, FXYD7, FYCO1, G3BP1, G6PD, GABARAP, GABARAPL2, GALK1, GANAB, GAPDH, GARS1, GART, GATAD2A, GCDH, GCN1, GDI1, GDI2, GDPD1, GEMIN2, GEMIN4, GET3, GFAP,
GFPT1, GFPT2, GID8, GIGYF1, GLS, GLUD1, GLUD2, GMDS, GMPS, GNA12, GNA13, GNAI1, GNAI2, GNAI3, GNAL, GNAO1, GNAS, GNAT3, GNB1, GNB2, GNB3, GNB4, GNPAT, GOLGA2, GPA33,
GPAM, GPAT4, GPC4, GPD2, GRB10, GRB2, GRK2, GRK3, GRPEL1, GRWD1, GSTM1, GSTP1, GTF2F2, GTF2I, GTF3C1, GTF3C2, GTF3C3, GTF3C4, GTF3C5, GTF3C6, GTPBP2, GUK1, H1-1, H1-6, H2BC13,
H2BC21, HACD3, HACL2, HADHA, HADHB, HARS1, HASPIN, HAT1, HAX1, HBA2, HDAC1, HDAC2, HDAC5, HEATR1, HEATR3, HECTD1, HELLS, HGS, HIGD1A, HIPK4, HIRIP3, HK1, HLA-A, HLA-B, HLA-C,
HLA-H, HLTF, HM13, HNRNPA0, HNRNPA1, HNRNPA2B1, HNRNPA3, HNRNPAB, HNRNPC, HNRNPCL1, HNRNPD, HNRNPDL, HNRNPF, HNRNPH1, HNRNPH2, HNRNPH3, HNRNPK, HNRNPL, HNRNPM, HNRNPR, HNRNPU, HNRNPUL1, HNRNPUL2, HOXC10, HRNR,
HSD17B12, HSD17B4, HSDL2, HSP90AA1, HSP90AA2P, HSP90AA4P, HSP90AB1, HSP90AB2P, HSP90AB4P, HSP90B1, HSPA1B, HSPA1L, HSPA4, HSPA4L, HSPA5, HSPA6, HSPA7, HSPA8, HSPA9, HSPB1, HSPBP1, HSPD1, HSPE1, HSPH1, HUWE1,
HYOU1, IARS1, ICAM1, IDH1, IDH2, IDH3A, IDH3B, IDH3G, IFIH1, IGF2BP1, IGF2BP2, IGHG1, IKBIP, IKBKB, IKBKG, ILF2, ILF3, ILKAP, IMMT, IMPA1, IMPDH2, INTS3, INTS5, INTS6, IPO13,
IPO4, IPO5, IPO7, IPO8, IPO9, IQCB1, IQGAP1, IQGAP2, IQGAP3, IQSEC1, IRAK1, IRS4, ITGA11, ITGA2, ITGA3, ITGA6, ITGAV, ITGB1, ITGB2, ITGB4, ITGB5, IWS1, KARS1, KAT2A, KCTD12,
KDELR2, KDM1A, KEAP1, KHDRBS1, KHSRP, KIF5A, KIF5B, KIF5C, KLC1, KLHDC2, KLHL12, KPNA2, KPNA4, KPNB1, KRAS, KRT1, KRT10, KRT13, KRT14, KRT18, KRT2, KRT24, KRT27, KRT5, KRT7,
KRT71, KRT75, KRT8, KRT9, KRTCAP2, KTN1, KYAT3, L3MBTL3, LAGE3, LAMP1, LANCL1, LARS1, LBR, LCP1, LDHA, LDHAL6A, LDHB, LETM1, LGALS3, LGALS3BP, LGALS4, LGR4, LLGL2, LMAN1, LMAN2,
LMBR1, LMNA, LONP1, LOX, LPCAT1, LPCAT2, LRPPRC, LRRC47, LRRC59, LRRC8C, LTN1, LTV1, LYN, LYPLAL1, LZTR1, M6PR, MAD2L1, MAG, MAGED1, MAGED2, MAIP1, MAP1A, MAP1B, MAP1LC3A, MAP1S,
MAP4, MAP7D1, MAPK1, MAPK3, MAPK4, MAPKAP1, MAPKAPK5, MAPRE1, MARCKS, MARCKSL1, MARS1, MAT2A, MATR3, MAX, MBD3, MCAM, MCCC2, MCM2, MCM3, MCM4, MCM6, MCM7, MDH1, MDH2, MDM2,
MDN1, MED12, MED13, MED13L, MED14, MED15, MED16, MED17, MED20, MED23, MED24, MED25, MED26, MED27, MED29, MED4, MED8, MED9, MGME1, MGST1, MICOS13, MIF, MLF2, MLLT11, MMS19,
MOGS, MON2, MOV10, MRPL16, MRPS11, MRPS14, MRPS22, MRPS34, MSH2, MSH3, MSH6, MSN, MSR1, MTA1, MTA2, MTAP, MTDH, MTHFD1, MTHFD1L, MTHFD2, MTX1, MUC13, MX1, MYBBP1A, MYC,
MYCBP2, MYDGF, MYH14, MYH9, MYL12A, MYL6, MYL6B, MYO18A, MYO1A, MYO1B, MYO1C, MYO1E, MYO1F, MYO5C, MYO6, MYO9A, MYO9B, NAA15, NACA, NAP1L1, NAT10, NCAPG, NCKAP1L, NCLN, NCOA5,
NCSTN, NDRG1, NDUFA13, NDUFA5, NDUFA8, NDUFAF3, NDUFAF4, NDUFS1, NDUFS2, NDUFS3, NDUFS7, NEFM, NEK1, NEK9, NELFA, NELFB, NELFCD, NFKB1, NIBAN1, NIPSNAP1, NIPSNAP2, NLRX1, NME1, NME2, NME2P1,
NOC2L, NOLC1, NOMO1, NOMO3, NONO, NOP56, NOP58, NOTCH3, NPLOC4, NPM1, NRDC, NSDHL, NSF, NSMAF, NTPCR, NUCLEOLIN, NUDT3, NUDT4, NUMA1, NUP133, NUP153, NUP188, NUP205, NUP210, NUP214,
NUP93, NUP98, OAT, OGDH, OGDHL, OLA1, OPLAH, OSBPL8, OSGEP, OTULINL, OXCT1, P4HA1, P4HB, PABPC1, PABPC3, PABPC4, PAFAH1B1, PAICS, PARP1, PCBP1, PCBP2, PCLO, PCMT1, PCNA, PCP4,
PCP4L1, PCYOX1, PDCD1, PDCD10, PDCD6, PDCD6IP, PDHA1, PDHB, PDIA3, PDIA4, PDIA6, PDS5A, PDXK, PDZD8, PEA15, PEBP1, PEF1, PELO, PFDN2, PFKL, PFKP, PFN1, PGAM1, PGAM5, PGAP1,
PGD, PGK1, PGRMC1, PGRMC2, PHACTR4, PHB1, PHB2, PHGDH, PHLDB1, PI4KA, PIGS, PIK3CA, PIK3CB, PIK3R1, PIK3R2, PIK3R3, PIKFYVE, PIP, PITPNB, PKD1, PKD2, PKDREJ, PKM, PKN2, PKP2,
PLAA, PLCB3, PLEC, PLEK2, PLIN3, PLK1, PLLP, PLOD1, PLOD3, PLS1, PLS3, PMM1, PNKD, POFUT2, POLD1, POLDIP2, POLE, POLG, POLR2A, POLR2B, POLR2H, POTEE, PPA1, PPA2, PPIA,
PPIB, PPIF, PPP1CA, PPP1CB, PPP1CC, PPP2CA, PPP2CB, PPP2R1A, PPP2R1B, PPP2R2A, PPP2R5C, PPP2R5E, PPP3R1, PPP6C, PPP6R3, PPT1, PRDX1, PRDX2, PRDX3, PRDX5, PRDX6, PRKACA, PRKACB, PRKAG1, PRKAR2A,
PRKCA, PRKCD, PRKCI, PRKDC, PRMT1, PRMT5, PRPF38B, PRPF39, PRPF6, PRPF8, PRR4, PSMA1, PSMA2, PSMA3, PSMA4, PSMA5, PSMA6, PSMA7, PSMB1, PSMB2, PSMB3, PSMB4, PSMB5, PSMB6, PSMB7,
PSMC1, PSMC2, PSMC3, PSMC4, PSMC5, PSMC6, PSMD1, PSMD11, PSMD12, PSMD13, PSMD14, PSMD2, PSMD3, PSMD4, PSMD6, PSMD7, PSME4, PTBP1, PTGES2, PTK2B, PTOV1, PTPN1, PTPN11, PTPN14, PTPN9,
PTRH2, PTTG1IP, PURA, PYCR2, QARS, QDPR, RAB10, RAB11A, RAB12, RAB13, RAB14, RAB15, RAB1A, RAB1B, RAB21, RAB2A, RAB2B, RAB35, RAB3C, RAB4A, RAB5B, RAB5C, RAB6A, RAB7A, RAB8A,
RABL6, RAC1, RAC2, RAD23A, RAD23B, RAF1, RAI14, RALA, RALB, RAN, RANBP1, RANBP2, RANBP9, RARS1, RASSF1, RASSF5, RB1, RBBP4, RBBP6, RBBP7, RBM12B, RBM14, RBM15, RBM15B, RBM22,
RBM3, RBMX, RBMXL2, RBSN, RCBTB1, RCC2, RCN1, RCN2, RDH11, RDH13, RDX, REPS1, RFC1, RFC2, RFC3, RFC5, RFT1, RHBDD2, RHEB, RHOB, RHOC, RHOT1, RHOT2, RNGTT, RNH1,
RNPEP, RNPS1, RPL11, RPL12, RPL13, RPL14, RPL15, RPL17, RPL18, RPL18A, RPL19, RPL21, RPL22, RPL23, RPL23A, RPL24, RPL26, RPL27, RPL29, RPL3, RPL31, RPL35, RPL36, RPL38, RPL4,
RPL5, RPL6, RPL7, RPL8, RPLP0, RPLP1, RPLP2, RPN1, RPN2, RPP30, RPS13, RPS14, RPS16, RPS17, RPS2, RPS20, RPS27, RPS27L, RPS28, RPS3, RPS3A, RPS4X, RPS6, RPS6KA1, RPS6KA2,
RPS6KA3, RPS7, RPS8, RPS9, RPSA, RRAS, RRBP1, RRM1, RRP1, RSU1, RTCB, RTN4, RUVBL1, RUVBL2, S100A10, S100A11, S100A14, S100A16, S100A2, S100A9, SACM1L, SAFB, SAFB2, SAMHD1, SAR1A,
SARNP, SARS1, SART3, SCAMP3, SCCPDH, SCD, SCFD1, SCFD2, SCO2, SCP2, SCYL1, SDCBP, SDF2L1, SDF4, SDHA, SEC13, SEC16A, SEC22B, SEC23A, SEC23B, SEC24B, SEC61A1, SEC61B, SEC63, SEPTIN11,
SEPTIN2, SEPTIN7, SEPTIN9, SERBP1, SERPINB8, SERPINH1, SET, SF3A1, SF3B3, SFMBT1, SFN, SFPQ, SFXN1, SFXN2, SFXN3, SGPL1, SH3BGRL2, SH3BP1, SHMT2, SHOC2, SIRT1, SIRT7, SKP1, SLC16A1, SLC16A3,
SLC1A5, SLC25A1, SLC25A10, SLC25A11, SLC25A12, SLC25A13, SLC25A18, SLC25A19, SLC25A21, SLC25A22, SLC25A24, SLC25A3, SLC25A33, SLC25A4, SLC25A5, SLC25A6, SLC27A4, SLC2A1, SLC2A14, SLC2A3, SLC37A4, SLC39A7, SLC3A2, SLC5A3, SLC7A1,
SLC7A5, SLIRP, SLIT2, SMAD2, SMARCA1, SMARCA5, SMARCB1, SMARCC1, SMARCC2, SMC1A, SMC2, SMC3, SMC4, SMN2, SMPD4, SNAPIN, SNRNP200, SNRPC, SNRPD1, SNRPD3, SNRPE, SNRPF, SNRPG, SNX5, SNX6,
SP1, SPAG5, SPATA24, SPRTN, SPTAN1, SPTBN1, SPTBN4, SPTLC1, SPTLC2, SQOR, SQSTM1, SRC, SRP14, SRP54, SRP68, SRP72, SRP9, SRPK1, SRPRA, SRPRB, SRPX, SRRM2, SRRT, SRSF1, SRSF10,
SRSF2, SRSF3, SRSF4, SRSF7, SRSF9, SSBP1, SSR1, SSR3, SSR4, SSRP1, ST13, STARD10, STAT1, STAT2, STAT3, STAU1, STIP1, STK3, STK4, STOML2, STRBP, STT3A, STT3B, STUB1, STXBP1,
STXBP2, STXBP5, SUCLA2, SUCLG1, SUN2, SURF4, SV2A, SVOPL, SYN2, SYNCRIP, SYNGR1, SYNGR2, SYNJ2BP, TACSTD2, TAF15, TAGLN2, TARBP2, TARDBP, TARS1, TARS2, TBC1D15, TBC1D4, TBCD, TCERG1, TCF7L2,
TCP1, TECR, TFG, TFRC, THBS1, THEM6, THOC2, THOC6, TIA1, TIAL1, TIMM10, TIMM13, TIMM21, TIMM23, TIMM50, TIMM9, TIMMDC1, TLCD3A, TLN1, TM9SF2, TM9SF4, TMED10, TMED2, TMED9, TMEM109,
TMEM160, TMEM161A, TMEM205, TMEM33, TMOD2, TMOD3, TMPO, TMX1, TNFAIP2, TNFRSF1A, TNFRSF1B, TNPO1, TNPO2, TNPO3, TNRC6B, TNS2, TNXB, TOMM22, TOMM34, TOMM70, TOP1, TOP2A, TOR1AIP1, TP53, TPD52,
TPD52L2, TPI1, TPM1, TPM3, TPM4, TPP1, TPR, TPT1, TRA2A, TRABD, TRADD, TRAFD1, TRAP1, TRIM21, TRIM23, TRIM28, TRIM41, TRIP13, TRMT1L, TRRAP, TSPAN8, TTC1, TTC27, TTC39B, TTI1,
TUBA1A, TUBA1B, TUBA1C, TUBA3C, TUBA4A, TUBA4B, TUBAL3, TUBB, TUBB1, TUBB2A, TUBB2B, TUBB3, TUBB4A, TUBB4B, TUBB6, TUBB8, TUBG1, TUBGCP2, TUFM, TWF2, TXN, TXNDC5, U2SURP, UBA1, UBA52,
UBA7, UBASH3B, UBC, UBD, UBE2C, UBE2K, UBE2L3, UBE2N, UBE2S, UBE2V1, UBE3B, UBE3C, UBQLN2, UBR2, UCHL1, UCK2, UFL1, UNC45A, UQCRC1, UQCRC2, USP11, USP15, USP7, VAC14, VAMP2,
VAMP3, VAPA, VAPB, VARS1, VAT1, VCP, VDAC1, VDAC2, VDAC3, VIM, VPS35, VPS51, VSNL1, VTA1, WASHC4, WASHC5, WDR33, WDR6, WDR77, WRN, WRNIP1, XPO1, XPO4, XPO5, XPO7,
XPOT, XRCC4, XRCC5, XRCC6, XRN1, XRN2, YAE1, YBX1, YLPM1, YME1L1, YTHDF2, YWHAB, YWHAE, YWHAG, YWHAQ, YWHAZ, ZBED4, ZC3H11A, ZC3H15, ZCCHC8, ZMPSTE24, ZNF121, ZNF148, ZNF281, ZNF300,
ZNF326, ZNF638, ZNG1F, ZWILCH
